Organism: Rattus norvegicus
Source: Rat Genome Database disease ontology annotations
Evidence codes: ISO sequence orthology

Genes annotated directly (1):
- Pura (purine rich element binding protein A): ISO from OMIM; ISO from ClinVar PMID:25439098

Disease: autosomal dominant intellectual developmental disorder 31
An autosomal dominant intellectual developmental disorder that has material basis in an autosomal dominant mutation of the PURA gene on chromosome 5q31.3.
Identifier: DOID:0070061
Synonyms: autosomal dominant mental retardation 31; autosomal dominant non-syndromic intellectual disability 31; GLOBAL DEVELOPMENTAL DELAY-VISUAL ANOMALIES-PROGRESSIVE CEREBELLAR ATROPHY-TRUNCAL HYPOTONIA SYNDROME; MRD31; NEDRIHF; neurodevelopmental disorder with neonatal respiratory insufficiency, hypotonia, and feeding difficulties
Parent terms: is a autosomal dominant intellectual developmental disorder
